ZNF609 (zinc finger protein 609)
Homo sapiens, ChEA3 tissue library, urinary

Content: genes co-expressed with the factor in samples of this tissue

Co-expressed genes (300):
FAM13B, UBXN7, ARHGAP10, DPY19L1P2, YY1AP1, ZNF208, PHF21A, EXOC6B, FBXW7, CTB-159G17.4, ARHGAP12, ZNF236, ZFPM2, STK39, CDYL, H2BC4, H4C5, FGGY, TMCC1, EFCAB12, FAM185BP, AKR1E2, FCHO2, RAB37, SFMBT2,
CTD-2336O2.2, MARK4, ELF2, KRTAP4-16, CEP70, HIPK3, PGM5, SPIDR, ABCD1P2, KDM4C, H4C3, OR4K6P, CHMP1B2P, RP11-313P13.4, UIMC1, MTND6P10, NDRG3, AC005086.3, ZSWIM1, GAD2, CCDC60, FAM114A2, NOX5, SPATA31E3P, DUX4L33,
PRMT7, OR10G6, DNM1P47, H1-2, CDK13, RELL1, AC004076.9, PHLPP1, TMTC2, ANKS1B, CCDC7, HS3ST2, TPST1, AC104057.1, RAB23, SLC38A9, KATNIP, METTL25, RP5-901A4.5, CD6, KCNN2, RARRES2P7, SCMH1, RP11-498M14.2, H4C11,
RP11-667F9.1, PLA2G10, C16orf54, ESYT2, CTD-2369P2.10, FAM166AP6, BSNDP4, H4C16, ACVR2A, AP3B2, FAM120B, TBCEL, PTPN22, WDR20, TDRD3, SAMD13, RP11-408E5.6, DUX4L19, SAPCD2P2, RP11-216M21.1, NRSN1, H2AC21, BNC2, KRT17P2, OR4K1,
LARGE1, OR10J9P, EML2, MROH4P, CFD, ADGRB3, GPR137C, RP11-21I4.2, ANKAR, HDAC4, RP11-98J23.2, H2AC6, FBXO9, CCZ1B, ETV3, ZNF500, DACT3, CCDC126, INO80, EIF1AD, ZFHX3, TASP1, DDX6, DUSP2, RARRES2P10,
ICA1L, CREBBP, KIAA0586, ATP7B, OR4M1, PPEF2, EFCAB13, ATP5PD, MAS1LP2, DUX4L25, UBFD1P1, CACNA1G, BBS9, DYM, APLF, ASAH2B, AC003958.6, GUSBP9, CT476828.20, MVB12B, NOBOX, CCER1, ERC1, DUX4L16, GTF2IRD2B,
FBXO46, PRELID2, QRICH1, MARK2P14, DUX4L26, MICA, LPAR1, ZCCHC7, PTK2, RIMS1, OSBPL10, H6PD, PAN3, H4C4, RCC2P5, RREB1, DUX4L18, RP11-285M22.2, OR4A15, SLC29A4P2, FAM185A, AGO2, ASH1L, PLEKHM3, MYO9B,
TBX20, UBAP2, SWT1, RHBDD1, SLC1A6, ZNF624, CACNA1C, ZCCHC2, AC144838.2, MED13L, EHMT1, RP11-1021N1.1, ARHGAP26, NMS, PLEKHG6, SPATA6, LPAR3, KDM4B, PMS2P3, CARF, ZNF485, RP11-109E12.4, CTD-2547E10.3, KCNH4, ZNF623,
ZNF740, H4C2, GOLGA2P9, TTLL5, YEATS2, ITGA7, SCLT1, NDP, SVIL, KRTAP12-4, FANCL, DUX4L34, TRPS1, FAM193A, H4C8, SLAMF7, CSTPP1, NFYAP1, PSD, LSAMP, SLC30A4, C10orf120, CCDC91, METTL24, MTCL2,
CT476828.21, CT476828.5, TBC1D21, ZNF292, RP11-460E7.8, ARGFXP1, H2AC20, LMBR1L, TPRXL, PPP1R13B, PHLDB3, KLHDC1, AL591704.9, ATXN1, ST8SIA1, ARMH3, RIPK1, FBXW4, RP11-506B6.5, SLTM, NUGGC, ZNF827, CHD2, NCOA2, HAUS4P1,
EP300, ZKSCAN1, ADAM33, SLC25A1P2, TSNARE1, OR4X1, NPAS3, MZB1, RP11-707O23.5, OR4K4P, CHD6, CSNK1G3, RP11-241F15.5, SETD2, ZNF471, RP11-274B21.1, AC010141.6, BLTP3A, FBXO15, ZNF85, IRX1P1, SPATA31A5, PRDM5, RP11-483E23.2, OR6N1,
CHEK2P2, SLC22A25, RABGAP1, CIMAP1A, FAM181B, JPH2, PLIN4, TACR3, TBC1D3B, RP11-822E23.6, EGR3, ZIC5, POLI, AMBRA1, OMA1, OR4N2, ASAP1, USP17L15, CLASP1, PRDM2, LRRC74A, CAMK2G, HERC1, RP11-452D2.2, TTBK2
